Cell type: Collecting duct principal cell, Kidney
Species: Mus musculus
Database: CellMarker 2.0
Cell Ontology: CL:1001431
Papers: Psychrophilic proteases dramatically reduce single-cell RNA-seq artifacts: a molecular atlas of kidney development. Development (Cambridge, England) 2017 (PMID 28851704) | Single-cell transcriptomics of the mouse kidney reveals potential cellular targets of kidney disease. Science (New York, N.Y.) 2018 (PMID 29622724)
Tissue: Kidney
Condition: normal

Marker genes (84):
- Scnn1g (sodium channel, nonvoltage-gated 1 gamma): single-cell sequencing (PMID 29622724)
- Ptger1 (prostaglandin E receptor 1 (subtype EP1)): single-cell sequencing (PMID 28851704)
- Aqp2 (aquaporin 2): single-cell sequencing (PMID 28851704, 29622724)
- Tspan8 (tetraspanin 8): single-cell sequencing (PMID 29622724)
- Gprc5b (G protein-coupled receptor, family C, group 5, member B): single-cell sequencing (PMID 29622724)
- Gstt1 (glutathione S-transferase, theta 1): single-cell sequencing (PMID 29622724)
- Ctsd (cathepsin D): single-cell sequencing (PMID 28851704)
- Akr1b1 (aldo-keto reductase family 1 member B): single-cell sequencing (PMID 28851704)
- Apela (apelin receptor early endogenous ligand): reported as Gm10664; single-cell sequencing (PMID 28851704, 29622724)
- Nudt4 (nudix hydrolase 4): single-cell sequencing (PMID 29622724)
- Celsr2 (cadherin, EGF LAG seven-pass G-type receptor 2): single-cell sequencing (PMID 29622724)
- Adgrg1 (adhesion G protein-coupled receptor G1): single-cell sequencing (PMID 29622724)
- Elf5 (E74-like factor 5): single-cell sequencing (PMID 28851704)
- Cryab (crystallin, alpha B): single-cell sequencing (PMID 28851704)
- Fstl1 (follistatin-like 1): single-cell sequencing (PMID 28851704)
- Aqp4 (aquaporin 4): single-cell sequencing (PMID 28851704)
- Tmem229a (transmembrane protein 229A): single-cell sequencing (PMID 29622724)
- Ranbp3l (RAN binding protein 3-like): single-cell sequencing (PMID 28851704)
- Tubb2a (tubulin, beta 2A class IIA): single-cell sequencing (PMID 28851704)
- Slc2a9 (solute carrier family 2 (facilitated glucose transporter), member 9): single-cell sequencing (PMID 29622724)
- Arhgdib (Rho, GDP dissociation inhibitor beta): single-cell sequencing (PMID 28851704)
- Aqp3 (aquaporin 3): single-cell sequencing (PMID 28851704, 29622724)
- Ivns1abp (influenza virus NS1A binding protein): single-cell sequencing (PMID 28851704, 29622724)
- Ednrb (endothelin receptor type B): single-cell sequencing (PMID 28851704)
- Fzd7 (frizzled class receptor 7): single-cell sequencing (PMID 29622724)
- Rnf186 (ring finger protein 186): single-cell sequencing (PMID 29622724)
- Mgst3 (microsomal glutathione S-transferase 3): single-cell sequencing (PMID 28851704)
- Gsta3 (glutathione S-transferase, alpha 3): single-cell sequencing (PMID 28851704)
- Adh1 (alcohol dehydrogenase 1 (class I)): single-cell sequencing (PMID 28851704)
- Hsd11b2 (hydroxysteroid 11-beta dehydrogenase 2): single-cell sequencing (PMID 28851704, 29622724)
- Krt7 (keratin 7): single-cell sequencing (PMID 28851704)
- Myh10 (myosin, heavy polypeptide 10, non-muscle): single-cell sequencing (PMID 29622724)
- Tbck (TBC1 domain containing kinase): single-cell sequencing (PMID 29622724)
- Cav2 (caveolin 2): single-cell sequencing (PMID 29622724)
- Kcne1 (potassium voltage-gated channel, Isk-related subfamily, member 1): single-cell sequencing (PMID 29622724)
- Phactr1 (phosphatase and actin regulator 1): single-cell sequencing (PMID 28851704, 29622724)
- Peli2 (pellino 2): single-cell sequencing (PMID 29622724)
- Edaradd (EDAR associated via death domain): single-cell sequencing (PMID 28851704)
- Akr1c19 (aldo-keto reductase family 1, member C19): single-cell sequencing (PMID 28851704)
- Trpv5 (transient receptor potential cation channel, subfamily V, member 5): single-cell sequencing (PMID 29622724)
- Id2 (inhibitor of DNA binding 2): single-cell sequencing (PMID 28851704)
- Tacstd2 (tumor-associated calcium signal transducer 2): single-cell sequencing (PMID 28851704, 29622724)
- Fxyd4 (FXYD domain-containing ion transport regulator 4): single-cell sequencing (PMID 28851704, 29622724)
- Wfdc2 (WAP four-disulfide core domain 2): single-cell sequencing (PMID 29622724)
- Kcnj1 (potassium inwardly-rectifying channel, subfamily J, member 1): single-cell sequencing (PMID 29622724)
- Scg5 (secretogranin V): single-cell sequencing (PMID 28851704)
- Cdo1 (cysteine dioxygenase 1, cytosolic): single-cell sequencing (PMID 29622724)
- Olfm1 (olfactomedin 1): single-cell sequencing (PMID 29622724)
- Tmem178 (transmembrane protein 178): single-cell sequencing (PMID 29622724)
- Malat1 (metastasis associated lung adenocarcinoma transcript 1 (non-coding RNA)): single-cell sequencing (PMID 28851704)
- Cystm1 (cysteine-rich transmembrane module containing 1): single-cell sequencing (PMID 28851704)
- Npnt (nephronectin): single-cell sequencing (PMID 28851704, 29622724)
- Stc1 (stanniocalcin 1): single-cell sequencing (PMID 29622724)
- Sgk1 (serum/glucocorticoid regulated kinase 1): single-cell sequencing (PMID 28851704)
- Id3 (inhibitor of DNA binding 3): single-cell sequencing (PMID 28851704)
- Foxq1 (forkhead box Q1): single-cell sequencing (PMID 28851704)
- Ldha (lactate dehydrogenase A): single-cell sequencing (PMID 28851704)
- Plet1 (placenta expressed transcript 1): reported as 1600029D21Rik; single-cell sequencing (PMID 28851704)
- Krt18 (keratin 18): single-cell sequencing (PMID 28851704)
- Lgals3 (lectin, galactose binding, soluble 3): single-cell sequencing (PMID 28851704)
- Gjb1 (gap junction protein, beta 1): single-cell sequencing (PMID 28851704)
- Fxyd2 (FXYD domain-containing ion transport regulator 2): single-cell sequencing (PMID 28851704)
- Cdkl1 (cyclin dependent kinase like 1): single-cell sequencing (PMID 28851704)
- L1cam (L1 cell adhesion molecule): single-cell sequencing (PMID 29622724)
- AI838599: single-cell sequencing (PMID 29622724)
- Rhcg (Rh family C glycoprotein): single-cell sequencing (PMID 28851704)
- Pdzk1ip1 (PDZK1 interacting protein 1): single-cell sequencing (PMID 28851704, 29622724)
- Tbx3 (T-box 3): single-cell sequencing (PMID 28851704)
- Avpr2 (arginine vasopressin receptor 2): single-cell sequencing (PMID 28851704, 29622724)
- Neat1 (nuclear paraspeckle assembly transcript 1 (non-protein coding)): single-cell sequencing (PMID 28851704)
- BC018473 (cDNA sequence BC018473): single-cell sequencing (PMID 29622724)
- Chpt1 (choline phosphotransferase 1): single-cell sequencing (PMID 28851704)
- Tmem45b (transmembrane protein 45b): single-cell sequencing (PMID 29622724)
- Spink8 (serine peptidase inhibitor, Kazal type 8): single-cell sequencing (PMID 28851704)
- Atp1b1 (ATPase, Na+/K+ transporting, beta 1 polypeptide): single-cell sequencing (PMID 28851704)
- Btc (betacellulin, epidermal growth factor family member): single-cell sequencing (PMID 28851704)
- Aif1l (allograft inflammatory factor 1-like): single-cell sequencing (PMID 28851704)
- Igfbp7 (insulin-like growth factor binding protein 7): single-cell sequencing (PMID 28851704)
- Hsd3b6 (hydroxy-delta-5-steroid dehydrogenase, 3 beta- and steroid delta-isomerase 6): single-cell sequencing (PMID 28851704)
- Cdh16 (cadherin 16): single-cell sequencing (PMID 28851704, 29622724)
- Cldn4 (claudin 4): single-cell sequencing (PMID 29622724)
- Cav1 (caveolin 1, caveolae protein): single-cell sequencing (PMID 28851704, 29622724)
- Hes1 (hes family bHLH transcription factor 1): single-cell sequencing (PMID 29622724)
- Scnn1b (sodium channel, nonvoltage-gated 1 beta): single-cell sequencing (PMID 28851704, 29622724)
